Relations of Homo sapiens IMMP2L in MSigDB transcription factor motif sets, through Pathway Commons

IMMP2L has its expression controlled by FOXF2; FOXO4; NF1; SP1; TLX2.